# dCMP deaminase activity

Organism: Homo sapiens
Source: Gene Ontology annotations
Aspect: molecular function
Evidence codes: IBA biological aspect of ancestor; IEA electronic annotation; TAS traceable author statement

Catalysis of the reaction: dCMP + H2O = dUMP + NH4+.

Genes annotated directly (2):
- CDADC1 (cytidine and dCMP deaminase domain containing 1): enables, IBA
- DCTD (dCMP deaminase): enables, TAS PMID:7685356; IEA; IBA

Identifier: GO:0004132
Parent terms: is a hydrolase activity, acting on carbon-nitrogen (but not peptide) bonds, in cyclic amidines; is a deaminase activity
